Compound: PD068080
Species: Homo sapiens
Database: Probes & Drugs

Targets (7):
- ADRB1 (adrenoceptor beta 1): biochemical pActivity 5.3
- ADRB2 (adrenoceptor beta 2): biochemical pActivity 5.3
- ADRB3 (adrenoceptor beta 3): biochemical pActivity 5.3
- FFP: biochemical pActivity 4.45
- HTR1A (5-hydroxytryptamine receptor 1A): biochemical pActivity 7.41
- HTR1B (5-hydroxytryptamine receptor 1B): biochemical pActivity 5.91
- HTR1D (5-hydroxytryptamine receptor 1D): biochemical pActivity 6.95
